microRNA set: GO0003774 motor activity
Species: Homo sapiens
Database: miEAA, miRWalk GO mature

microRNAs (65):
hsa-let-7a-5p hsa-let-7b-5p hsa-let-7c-5p hsa-let-7f-5p hsa-miR-1-3p hsa-miR-101-3p hsa-miR-103a-3p hsa-miR-106b-5p hsa-miR-124-3p hsa-miR-125a-5p hsa-miR-125b-5p hsa-miR-1260b hsa-miR-128-3p hsa-miR-1296-5p hsa-miR-130b-3p hsa-miR-130b-5p hsa-miR-143-3p hsa-miR-145-5p hsa-miR-148a-3p hsa-miR-149-5p hsa-miR-155-5p hsa-miR-15a-5p hsa-miR-16-5p hsa-miR-17-5p hsa-miR-181b-5p
hsa-miR-183-5p hsa-miR-186-3p hsa-miR-186-5p hsa-miR-18a-3p hsa-miR-18a-5p hsa-miR-1910-5p hsa-miR-192-5p hsa-miR-193b-3p hsa-miR-197-3p hsa-miR-19b-3p hsa-miR-21-5p hsa-miR-215-5p hsa-miR-22-3p hsa-miR-23a-3p hsa-miR-25-3p hsa-miR-26b-5p hsa-miR-27a-3p hsa-miR-30a-5p hsa-miR-30b-5p hsa-miR-320a-3p hsa-miR-324-3p hsa-miR-324-5p hsa-miR-326 hsa-miR-331-3p hsa-miR-335-5p
hsa-miR-34a-5p hsa-miR-361-5p hsa-miR-423-3p hsa-miR-423-5p hsa-miR-484 hsa-miR-502-3p hsa-miR-505-3p hsa-miR-615-3p hsa-miR-652-3p hsa-miR-744-5p hsa-miR-769-3p hsa-miR-877-3p hsa-miR-9-5p hsa-miR-92a-3p hsa-miR-93-5p
